microRNA set: AC161511.1
Species: Mus musculus
Database: miEAA, NPInter mature

microRNAs (15):
- mmu-miR-361-5p
- mmu-miR-7a-5p
- mmu-miR-98-5p
- mmu-miR-28a-5p
- mmu-miR-497a-5p
- mmu-miR-7239-3p
- mmu-miR-290a-5p
- mmu-miR-199a-5p
- mmu-miR-199b-5p
- mmu-miR-292a-5p
- mmu-miR-7b-5p
- mmu-miR-136-5p
- mmu-miR-205-5p
- mmu-miR-293-5p
- mmu-miR-452-3p
